Organism: Homo sapiens
Source: ChEA3, literature ChIP-seq library
Content: genes bound by the factor in one published ChIP-seq study

Putative targets (973):
AANAT, ABCA1, ABCC12, ABCG2, ABHD16A, ABT1, ACAA2, ACKR1, ACOT1, ACP4, ACSS2, ACTG1, ACTMAP, ACTRT3, ACVRL1, ADAMTS10, ADAMTS13, ADAP2, ADAR, ADCK2, ADORA1, AFG3L2, AGMAT, AHNAK, AHR,
AK1, ALK, ALOX12B, AMIGO2, AMZ2, ANK1, ANKAR, ANKRD20A1, ANKRD20A3P, ANKRD53, ANP32A, ANXA2, AP1M2, AP4B1, APBB2, APBB3, APCDD1, APEX1, APOA2, APOB, AQP3, ARGLU1, ARHGAP17, ARHGAP39, ARHGAP9,
ARHGEF18, ARHGEF2, ARHGEF35, ARHGEF5, ARID3B, ARID5B, ARL16, ARL3, ARPC2, ATF3, ATG4C, ATP12A, ATP1A2, ATP1B1, ATP2B4, ATP2C2, ATP5MC2, ATP5MF, ATP6V1G1, ATP6V1G2, ATXN2L, AUTS2, AVPR1B, AXIN2, B3GALNT1,
B3GALNT2, B3GNT4, B4GALNT1, B9D2, BAG5, BCL2, BCL6, BCORL1, BIN2, BLOC1S1, BLVRA, BMAL2, BMF, BNC2, BRAF, BRD2, BRI3, BSG, BTG2, BYSL, CABIN1, CABP1, CACNA1S, CACNB4, CALB1,
CALCA, CALM2, CALY, CAMK2D, CANT1, CBX4, CCDC112, CCDC137, CCDC47, CCDC50, CCDC63, CCDC88A, CCDC97, CCM2, CCN5, CCNA1, CCR6, CD109, CD1D, CD300E, CD302, CD37, CD46, CD70, CD86,
CDC37L1, CDC42SE1, CDC6, CDCP1, CDH6, CDH7, CDK14, CDK5RAP2, CDK6, CDKN1B, CELF4, CENPF, CENPV, CEP131, CEP41, CEP68, CFAP97, CHD3, CHD9, CHIT1, CHRM2, CIAO2A, CITED1, CLDN7, CLEC4C,
CLIC1, CLK2, CLNS1A, CLYBL, CMPK1, CMTM1, CNMD, CNOT6L, CNTN2, CNTNAP2, CNTNAP3, COG1, COL18A1, COL1A2, COL23A1, COL27A1, COL5A3, COLGALT2, COPZ1, COQ10A, COX4I1, CPNE2, CR1L, CREB3, CREB3L3,
CRH, CRIP2, CRK, CROCCP2, CS, CSNK2B, CSPG4P1Y, CTDNEP1, CTHRC1, CTNNA1, CUEDC1, CUTA, CXCR4, CYB5D1, CYB5R3, CYFIP1, DAXX, DBNDD2, DCAF6, DCXR, DDX23, DDX42, DDX54, DEFB1, DEK,
DENND2A, DHH, DHX32, DIDO1, DLEU1, DLEU2, DLG4, DLL3, DMTF1, DNAI7, DNAJC6, DNAJC7, DNM1L, DOCK8, DOHH, DOK2, DPEP2, DPF2, DPP6, DPYS, DPYSL2, DRG1, DSC2, DSTYK, DTX2,
DUOX2, DUOXA1, DYDC1, DYDC2, DYNLT1, E2F7, ECRG4, EDEM3, EDNRA, EEF1G, EEIG1, EFNA4, EGLN1, EHD1, EIF2AK2, EIF3B, EIF3L, EIPR1, ELAVL1, EML6, EN1, EN2, ENAH, ENPP7, ENTPD6,
EP400P1, EPHA1, EPN1, ERN1, ESPL1, EXD3, EZH2, EZR, F11R, FAM107B, FAM124A, FANCD2, FANCI, FAR1, FASTKD4, FBRSL1, FBXL2, FBXO17, FBXO21, FBXO31, FGF20, FGFR1, FGGY, FHIP2B, FIZ1,
FKBP14, FLAD1, FLII, FLVCR1, FN3K, FN3KRP, FNDC3A, FOXA3, FOXC1, FOXD1, FOXJ1, FOXK2, FRMD3, FUT5, FZD7, GAB1, GABRA2, GAD1, GALR1, GAPDH, GATA3, GBA1, GCAT, GHRHR, GJD2,
GLB1L3, GLDC, GNA12, GNG12, GNG4, GNPTG, GOLGA8EP, GOLGA8F, GOLPH3, GP6, GPANK1, GPC5, GPR132, GPR148, GPSM3, GRB10, GREB1L, GRP, GTSF1L, GXYLT1, H1-0, H19, H2AC17, H2AC25, H2BC26,
H3-3A, H3C12, H3C6, H6PD, HAUS8, HAVCR1, HCAR1, HCN3, HELZ, HELZ2, HES7, HGS, HHAT, HHIPL1, HIC2, HIP1, HIP1R, HIPK1, HIPK3, HIVEP3, HK1, HMG20B, HMGCR, HMGN4, HMX1,
HMX2, HNF4A, HNRNPD, HNRNPK, HNRNPL, HNRNPU, HOOK3, HOXA4, HOXA7, HOXB13, HOXB4, HOXB7, HS2ST1, HSPD1, HSPE1, ID1, IFITM1, IFT20, IFT56, IFT80, IGF2BP1, IL10, IL17RD, IL4I1, ILDR1,
ILF2, IMPA2, IMPACT, ING4, INO80, INTS5, IQCN, IRAK4, IRF2, IRF2BP2, IRF5, IRF8, ITGB2, ITGB8, ITPRIPL1, JUNB, KANK1, KANSL3, KAZALD1, KCNA6, KCNH1, KCNH6, KCNN4, KCNS3, KDM1A,
KDM2B, KHDC4, KLF10, KLF4, KLHL42, KMT5B, KRT18, KYAT1, LAMTOR2, LBR, LBX1, LDLRAP1, LEMD3, LEO1, LGALSL, LGR5, LHX2, LILRA5, LIM2, LIME1, LIMS3, LIN9, LINC01138, LITAF, LMAN2,
LMO3, LRIG1, LRRC45, LRRC63, LRRFIP1, LTA, LUC7L3, LYSMD1, MAFK, MAGEF1, MALAT1, MANEAL, MAP10, MAP1LC3A, MAP1LC3C, MAP3K12, MAP3K8, MAP4, MAPK1, MAPKAPK5, MAPT, MARCKS, MARS1, MATN2, MATR3,
MAZ, MBD3, MCC, MCM10, MED11, MED12L, MED13L, MED20, MED29, MEDAG, MEF2C, MEIS1, MEIS2, METTL5, MICALL2, MIF4GD, MIXL1, MLLT11, MLLT6, MMP17, MOB3A, MORC2, MOSPD3, MPC2, MPPE1,
MPPED2, MPZ, MPZL1, MRPL12, MRPL17, MRPL24, MRPS18B, MRTFA, MSH5, MSI2, MSRB3, MTA1, MTARC2, MTERF3, MTFR1L, MTG1, MTRF1L, MUTYH, MVP, MX1, MX2, MXRA7, MYBPH, MYCBP2, MYCL,
MYL11, MYL2, MYL6, MYNN, MYO10, MYO5B, MYO9B, NAA60, NAGK, NANOS2, NBPF11, NCAPG2, NCF1, NCLN, NCOA7, NCOR2, NDRG4, NECAB1, NEK5, NEUROD1, NFATC3, NFE2L2, NFKBIE, NIPSNAP1, NLN,
NLRP1, NME1, NME1-NME2, NMI, NOP2, NOS1, NOVA2, NOX5, NPAS4, NPHS2, NPR1, NPR3, NPRL2, NPY5R, NR2F2, NRN1, NRXN2, NTNG2, NTRK2, NTSR2, NUMA1, NUMBL, NXPH1, NXPH2, OAS3,
ODF2L, OGT, OLFML2B, ONECUT2, OR2A20P, ORC6, OSBPL1A, OSGEP, OSM, OTOA, OXT, P2RX7, PAF1, PALM2AKAP2, PANK2, PAPSS2, PARD6A, PARVB, PAX5, PCDH8, PCDHA6, PCDHB15, PCDHB3, PCDHGA9, PCF11,
PCNA, PCYOX1L, PDAP1, PDCD1, PDE4D, PDX1, PDXP, PELP1, PERP, PFKL, PFKM, PFN1, PGAP6, PHF19, PHF23, PIGN, PIK3R5, PIM2, PKD1L2, PKD1L3, PLAUR, PLB1, PLCD3, PLD1, PLEK2,
PLEKHA8, PLEKHG5, PLEKHG6, PLEKHO1, PLEKHO2, PLK1, PLPP6, PLXDC2, PLXNA4, PNKP, PNPLA6, POFUT1, POGLUT2, POLA2, POLDIP3, POP5, PPCDC, PPL, PPP1R10, PPP1R14A, PPP2CA, PPT2, PRDM13, PRDM8, PREX2,
PRKAG1, PRKCG, PRKCH, PRLR, PROX1, PROX2, PRR5, PRRT1, PRRT2, PRUNE1, PSEN1, PSMA8, PSMD3, PTCHD4, PTDSS1, PTGER2, PTGER4, PTK2, PTPRN, PTPRN2, PTPRO, PTPRU, PUM1, PURB, PUS7L,
PXMP4, RAB30, RAB34, RAB3IL1, RAB5C, RAB6B, RACK1, RAD52, RANBP9, RASA1, RASA3, RASA4, RASAL2, RASGEF1A, RASGRP4, RASSF2, RAX, RBM33, RBM4, RBMX, RBMY1A1, RBMY1B, RBMY1D, RBMY1E, RBMY1F,
RBP7, RCAN2, RCSD1, RDH8, RELB, REXO1L2P, REXO4, RFX3, RGS14, RHEBL1, RHOA, RILP, RINT1, RNASEH2B, RND1, RNF121, RNF138, RNF168, RNF170, RNF175, RNF41, RNH1, RNPEP, ROBO1, RORC,
RPA1, RPAP3, RPL10, RPL18A, RPL22, RPL23A, RPL26, RPL3, RPL35, RPL36, RPL36AL, RPL4, RPS13, RPS3A, RPS6KA1, RRM2, RTF1, RUNDC3A, RUSC2, S100A6, S100PBP, SALL1, SALL3, SAMM50, SAXO5,
SCAND2P, SCARB2, SCD, SCNN1B, SCRIB, SDHC, SDSL, SEC22B, SECTM1, SELENOT, SEMA4D, SENP1, SERF1A, SERF1B, SERPINB6, SERPINE1, SETD1B, SETMAR, SFRP2, SFSWAP, SGCA, SGSM2, SGTB, SH2D4A, SH3BGRL2,
SH3BP1, SH3BP5, SHLD2, SIAH1, SIGLEC8, SKIDA1, SKP1, SLC1A1, SLC23A2, SLC24A4, SLC25A42, SLC25A6, SLC27A2, SLC30A10, SLC34A2, SLC35A2, SLC35B2, SLC35F5, SLC35G1, SLC38A1, SLC38A2, SLC39A1, SLC43A3, SLC48A1, SLC49A4,
SLC4A8, SLC5A11, SLC5A5, SLC8A3, SLCO5A1, SLITRK5, SMAD9, SMARCA2, SMARCC2, SMC4, SMC5, SMYD4, SNAPC1, SNAPIN, SND1-IT1, SNRNP70, SNX1, SNX25, SORT1, SOX5, SP8, SPAG9, SPCS2, SPDYC, SPEN,
SPTBN1, SQLE, SRGAP1, SRGAP3, SRM, SRSF3, SSTR2, ST8SIA3, ST8SIA4, STAG3L1, STAT5B, STC2, STIM2, STIP1, STK11IP, STK24, STX3, SULT2B1, SUMO2, SUMO3, SUV39H2, SVEP1, SVOP, SYBU, SYNE2,
SYNGAP1, SYNJ2, SYT2, SYTL3, TANC1, TARBP2, TARS2, TAS2R38, TBC1D10B, TBCA, TBX3, TBXAS1, TCTA, TDRD5, TDRD7, TECPR1, TEX2, TFAP2C, TFDP1, TFRC, THEM5, TIA1, TJP2, TK1, TLE2,
TLN1, TLX3, TMCC2, TMED1, TMEM129, TMEM138, TMEM209, TMEM255B, TMEM63A, TMEM94, TNFAIP3, TNFAIP8, TNFRSF13B, TNFSF12, TNFSF13, TNFSF14, TOE1, TOM1L1, TOMM40L, TOR3A, TPD52, TPM1, TPM3, TPM4, TRA2B,
TRADD, TRAF5, TRAPPC10, TRAPPC12, TRHDE, TRIM13, TRIM41, TRIM52, TRIM72, TRIML2, TRPV5, TSC22D1, TSFM, TSHZ1, TSHZ3, TSPAN16, TSPOAP1, TSPY1, TSPY2, TSR3, TUBA4B, TUBB6, TUG1, TUT4, TWNK,
TXLNA, UBC, UBE2D3, UBE2N, UBE2O, UBE3C, UBQLN4, UBR2, UEVLD, UGDH, ULK1, UNC13D, UPB1, UQCR11, UQCRFS1, VAMP4, VAPA, VCL, VESTAR, VIPR1, VPS13B, VPS35, VPS35L, WDR45B, WDR91,
WHRN, WNT10B, XRRA1, YARS1, YTHDF1, ZAP70, ZBTB18, ZBTB7A, ZBTB9, ZC3H11A, ZC3HAV1L, ZDHHC17, ZFP30, ZHX2, ZIC2, ZNF160, ZNF217, ZNF271P, ZNF414, ZNF471, ZNF518B, ZNF555, ZNF566, ZNF568, ZNF569,
ZNF573, ZNF579, ZNF584, ZNF585B, ZNF586, ZNF594, ZNF606, ZNF608, ZNF613, ZNF616, ZNF670, ZNF691, ZNF695, ZNF71, ZNF74, ZNF818P, ZNG1A, ZNG1B, ZNG1C, ZNG1E, ZSCAN18, ZSCAN25, ZWILCH

Experiment (factor, PMID, method, cell type, species): SOX11 23321250 CHIPCHIP Z138A519JVM2 HUMAN
